Organism: Mus musculus (genes given as human orthologs)
Source: Harmonizome dataset MPO Gene-Phenotype Associations
Set type: phenotype
Association: gene-phenotype associations from phenotyping studies of knockout mice
Measurement: association by various assays depending on phenotype

Genes (11):
- PXDN (peroxidasin)
- PAX6 (paired box 6)
- LGR4 (leucine rich repeat containing G protein-coupled receptor 4)
- MITF (melanocyte inducing transcription factor)
- BMP4 (bone morphogenetic protein 4)
- LMX1B (LIM homeobox transcription factor 1 beta)
- SLC24A5 (solute carrier family 24 member 5)
- FOXC1 (forkhead box C1)
- FOXE3 (forkhead box E3)
- FOXC2 (forkhead box C2)
- NCAPH (non-SMC condensin I complex subunit H)

Gene list: iris hypoplasia
Congenital underdevelopment of the iris. (Human Phenotype Ontology, HP_0007676)
Link: http://www.informatics.jax.org/searches/Phat.cgi?id=MP:0006226
